# Molecules associated with elastic fibres

Organism: Rattus norvegicus
Source: Reactome, Enrichment Map gene sets
Note: members projected from human orthologs

Genes (26):
Mfap2 Itgb5 Fbln5 Bmp10 Tgfb2 Ltbp4 Itga8 Itgb3 Bmp7 Vtn Tgfb3 Itgb8 Mfap4 Itgav Ltbp1 Bmp4 Gdf5 Fbln2 Itgb6 Tgfb1 Ltbp2 Mfap5 Efemp2 Itgb1 Ltbp3
Bmp2

Identifier: 10186021
